GO term: ribose phosphate diphosphokinase complex
Species: Arabidopsis thaliana
Database: Gene Ontology annotations
Description: A protein complex having ribose phosphate diphosphokinase activity.
Identifier: GO:0002189
Synonyms: phosphoribosylpyrophosphate synthetase complex; PRPP synthetase complex
Parent terms: is a transferase complex, transferring phosphorus-containing groups
Aspect: cellular component
Evidence codes: IBA biological aspect of ancestor

Genes annotated directly: part of, IBA (5):
AT2G44530, PRS2, PRS3, AT2G35390, AT2G42910
